Gene list: ZNF142 human tf ARCHS4 coexpression
Species: Homo sapiens
Database: Enrichr library ARCHS4 TFs Coexp
Set type: genes whose expression correlates most with the named gene across public RNA-seq samples
Resource: http://amp.pharm.mssm.edu/archs4

Genes (299):
SCRIB, TUBB8B, DOT1L, CPSF1, EDC4, NACC1, NDOR1, KMT2B, HASPIN, PES1, IPO4, TICRR, CHD3, GTF3C1, CLUH, CUL9, ATG2A, PRPF19, SNRNP70, TAF1C, SNAPC4, SMPD4, TTLL4, NLRP13, PRRC2B,
DUS1L, SIN3B, TCF20, KDM1B, FBRSL1, CPSF7, TUBBP5, TRRAP, SF3A2, SMCR8, RNF44, BRD1, ATXN1L, ATP13A1, CABIN1, TRIM28, TNPO2, POLR2A, MED25, ZNF282, NLRP9, PRRC2A, WNK1, UBA1, RNF40,
STRN4, SEPTIN9, PABPN1L, ESPL1, POM121, GIT1, DHX38, ZNF865, SNRNP200, UBAP2L, PTPN23, MTA1, MTOR, CNOT3, PRPF8, CAPN15, ITPR3, MAST2, SF3B2, ASTL, POLG, SCAF1, KHSRP, DCAF15, MAZ,
URB2, PACS1, PIP5K1A, LMNB2, SMG5, HMGXB3, ULK1, PHF8, ATF7, PTBP1, RPTOR, GAK, TCOF1, PPRC1, BMP15, XPO6, CREBBP, SETD1A, WIZ, LRRC14, PLCG1, SLC7A1, URB1, POM121C, TMEM201,
MECP2, SPATA2, POLE, MKRN6P, BCOR, SMG7, CHD8, EIF4G1, ASXL1, MKI67, HNRNPUL1, ATN1, NOL6, GEMIN4, CNNM3, WASH5P, AMBRA1, NUMA1, UBR4, ATXN2L, SF1, ARID1A, FLII, HTT, NUP153,
C11orf40, TACC3, ZNF777, MEPCE, SYVN1, SIN3A, BOP1, FOXM1, CAD, RAI1, NLRP4, MAML1, ZMIZ2, USP19, NLRP5, MCM2, BCL9L, SETD1B, ZC3H7B, DNM2, TCL1A, ZNF335, NCOR2, INCENP, AXIN1,
INPPL1, ZP2, SBF1, RPRD2, MCM3AP, TNRC18, ACCSL, SCAF4, GATAD2A, BRPF1, WDR6, CDC25B, SPINDOC, CCDC88C, CICP14, BLTP2, ZNF592, NCOA5, CLASRP, KDM5C, FOXK2, MED12, TASOR2, SUPT6H, PABPC4,
DAZAP1, ANKRD52, NR2C2, TAOK2, CCNF, NOP9, NSD2, MARK2, PPP1R9B, ATXN7L3, PPP6R1, PKD1P1, SEC16A, UPF1, SPEN, CNOT1, HNRNPL, KDM2A, MLLT6, PRMT2IP, KLF13, BRD2, RAVER1, GBF1, ZDHHC5,
PCNX3, NEURL4, DENND4B, FZR1, ACIN1, HUWE1, LENG8, ANAPC2, LARP1, HIRA, CARM1, DVL3, PPAN-P2RY11, U2AF2, CCDC97, SRRM2, NOP14, TET3, KMT2D, SF3A1, FUS, RECQL4, ZP4, SF3B3, MAPK8IP3,
ZNF646, GTPBP1, GGA3, INTS1, DLST, SREBF2, ILF3, DIAPH1, CCAR2, SRF, ADAR, UNKL, MDC1, JADE2, TCF3, PLAGL2, MYBL2, CDK12, GCN1, RP11-438J1.1, MTMR3, ASXL2, HCFC1, REXO1, STK35,
SRRT, DIDO1, QSOX2, CHAF1A, XAB2, CHERP, LDB1, TRAPPC10, RP11-723O4.6, MINK1, PADI6, RBM15, TENT4A, FANCA, POLR1A, UBTF, CIC, NUP188, ZNF512B, PRR12, GRK2, MED15, ZNF598, PIEZO1, ARHGDIA,
ANAPC1, ERF, EEF2, NUP210, HERC2, RP11-958N24.1, TMEM94, RP11-1212A22.1, BAZ2A, MYBBP1A, FBRS, NSD1, PROSER1, TSC2, SKI, ATAD3A, SENP3, SYMPK, EP400, USP36, CKAP5, FAM53B, MEN1, EP300
